GO term: retrograde protein transport, ER to cytosol
Species: Xenopus laevis
Database: Gene Ontology annotations
Description: The directed movement of unfolded or misfolded proteins from the endoplasmic reticulum to the cytosol through the translocon.
Identifier: GO:0030970
Synonyms: protein dislocation from ER; protein retrotranslocation, ER to cytosol; retrograde protein transport, endoplasmic reticulum to cytosol
Parent terms: is a protein transport; part of ERAD pathway
Aspect: biological process
Evidence codes: IEA electronic annotation

Genes annotated directly (2):
- ufd1.L (ubiquitin recognition factor in ER associated degradation 1 L homeolog): acts upstream of or within, IEA
- ufd1.S (ubiquitin recognition factor in ER associated degradation 1 S homeolog): acts upstream of or within, IEA
